exonucleolytic trimming to generate mature 3'-end of 5.8S rRNA from tricistronic rRNA transcript (SSU-rRNA, 5.8S rRNA, LSU-rRNA) (GO:0000467)
Mus musculus, miEAA, GO Annotations indirect mature

microRNAs (9):
mmu-miR-124-3p, mmu-miR-204-5p, mmu-miR-211-5p, mmu-miR-3097-3p, mmu-miR-343, mmu-miR-3473d, mmu-miR-509-5p, mmu-miR-674-5p, mmu-miR-717
